Set: Tyrosine-protein kinase, catalytic domain
Species: Homo sapiens
Database: Harmonizome dataset InterPro Predicted Protein Domain Annotations
Link: https://www.ebi.ac.uk/interpro/entry/IPR020635
Set type: protein domain
Association: protein-protein domain associations by sequence similarity to domain signatures
Measurement: association by computational motif search

Genes (88):
ABL1, ABL2, ALK, AXL, BLK, BMX, BTK, CSF1R, CSK, DDR1, DDR2, EGFR, EPHA1, EPHA10, EPHA2, EPHA3, EPHA4, EPHA5, EPHA6, EPHA7, EPHA8, EPHB1, EPHB2, EPHB3, EPHB4,
ERBB2, ERBB3, ERBB4, FER, FES, FGFR1, FGFR2, FGFR3, FGFR4, FGR, FLT1, FLT3, FLT4, FRK, FYN, HCK, IGF1R, INSR, INSRR, ITK, JAK1, JAK2, JAK3, KDR, KIT,
LCK, LTK, LYN, MAP3K11, MAP3K21, MAP3K9, MATK, MERTK, MET, MST1R, MUSK, NTRK1, NTRK2, NTRK3, PDGFRA, PDGFRB, PTK2, PTK2B, PTK6, PTK7, RET, ROR1, ROR2, ROS1, RYK,
SRC, SRMS, SYK, TEC, TEK, TIE1, TNK1, TNK2, TXK, TYK2, TYRO3, YES1, ZAP70
